Factor: FOXA2 (forkhead box A2)
Organism: Homo sapiens
Source: GTRD 20.06 (part 7 of 16)
Method: at least one ChIP-seq meta-cluster of the factor in the promoter, -1000 to +100 bp from the transcription start site

Bound genes, continued:
TXLNG, RNF20, DNER, MIR3160-2, ENSG00000268049, AC010504.1, IL2, AL162274.1, AC011445.1, KRT35, RN7SL520P, TRBV3-1, CACNG6, SULT2A1, TSPYL2, KCTD19, MARK2P5, SSTR1, WDR1, LINC02652, ACAP1, RWDD3-DT, PHTF2, ENSG00000266304, ENSG00000267396,
ENSG00000230695, PUS3, SYNC, HNRNPC, AL138918.1, ENSG00000223006, ENSG00000228067, ZNF827, CYP4A27P, WFIKKN2, NDUFS1, LINC02790, AC020922.4, PRRT3, OR8G1, RPS27P30, ENSG00000280151, ENSG00000227728, ZBTB44-DT, AC010245.2, ERG, NBEAL2, SBDS, BLK, VNN2,
QPCTL, FXYD3, BTC, PSMB7, ENSG00000259670, RWDD4, FRMPD2, AC010463.3, ZC4H2, RPL23AP65, USP13, LOC124900472, ARHGAP29, ZNF736, RN7SL77P, ATXN1L, HDAC6, NDUFB2, PKN1, ATP5MFP1, TNFSF11, MAN1B1, ENSG00000224764, PDPK1, ENSG00000248227,
ATP5POP1, OTX1, ENSG00000228398, ENSG00000242729, NOXO1, ENSG00000277524, ENSG00000237042, TBC1D8-AS1, MIR184, AC068025.1, SPATA31D5P, ENSG00000269119, ENSG00000213197, LHPP, ENSG00000227054, TMEM223, BRD7P1, FOXP4-AS1, APIP, OSBPL3, PTPRN2, ENSG00000249289, MIR7152, ITGB3BP, MPO,
RN7SL837P, ENSG00000238166, BYSL, ENSG00000228037, LOC100652967, ENSG00000215117, STYX, LOC100419928, SNORD58A, RPS15P4, TRBV24-1, SLC17A8, LINC02217, GHDC, AL133445.2, ENSG00000232610, ENSG00000248942, KCNC3, FRMD4A, ENSG00000277438, VN1R103P, AL359182.1, ST3GAL1, MIR3691, KIAA1191P1,
PNOC, KLHL42, NLRP10, ARL14EP, ENSG00000280032, ENSG00000268434, SUGT1P1, POLA1, SMARCAL1, SNTN, MBLAC2, RNA5SP144, PRSS2, AC068898.2, ENSG00000267518, ZNF22-AS1, UQCRBP2, NEK4, PSMD14-DT, RUSC1-AS1, KRTAP3-3, OR51B3P, LOC124900442, ENSG00000264179, EEF1A1P23,
ME2, RAB3IL1, ENSG00000250910, MARCHF6, SORBS3, ZNF277, ARHGAP40, SRL, ATP6V1A, COX5B, ENSG00000269514, ZNF143, TMEM109-DT, AL596247.1, LINC01018, AC015871.4, TADA3, RN7SL278P, TRAV1-1, ENSG00000233189, AC072039.2, RANBP1, SPDEF, PSMG2, LOC124902860,
RPS6KA2, AC096577.1, GREB1L-DT, PPP1R13B-DT, LOC102723690, NAT2, ENSG00000232096, LOC124902940, ENSG00000229595, IGKV6-21, CCDC146-AS1, RPL31P50, AC034232.2, DENND2D, GSTK1, TRAJ48, RNU2-20P, SEMA5A, TRMT10A, ENSG00000259521, CFAP144, SDF4, ENSG00000228051, SEH1L, ENSG00000243304,
ERVFC1, RPL23AP66, CCNH, RPS19, IER3, RPL9P16, RNU6-44P, ENSG00000233247, ZNF385D-AS2, IFI27, ENSG00000283156, AC243967.3, RPL35AP10, APOA2, PPP1R3G, GARS1, CTPS1, SYNJ2-IT1, MIR3646, ENSG00000279448, MIR6726, OXA1L-DT, RN7SL752P, ULBP1, LYPLAL1,
COX8C, FASTK, AL158825.2, MARCHF10-AS1, ENSG00000241456, LINC01847, ARHGAP18, ENSG00000235253, ADGRA3P1, AP001020.1, GOPC, MT-CO3, BAG6, AL357568.2, AC087897.2, ENSG00000259320, HMX3, RN7SL744P, TSTD2, BPNT1, PRDX6, BHLHE41, AC010834.1, ERVMER34-1, LOC100129589,
ENSG00000203497, ZNHIT2, NBPF15, LINC01249, AL391069.3, POU4F3, ANXA8L1, ENSG00000276302, RNPC3-DT, ENSG00000281527, UST, SLC35E1, CHCHD6, ENSG00000261235, RNU6-929P, LINC00906, AC090607.4, BGLT3, AL136360.2, SPI1, KCNK2, FAM216A, ZNF532, ODF1, CHIC2,
FHL2, C6orf47, ENSG00000266050, AC019131.1, TBC1D2B, AC003975.1, DAB1, ENSG00000227198, AC254633.1, ENSG00000176998, TRBC2, AC007342.5, ENSG00000258064, AC233702.9, DNMBP-AS1, TRAF2, ENSG00000251553, RBMX2P1, UCN2, ENSG00000215482, ENSG00000237810, CCT3, EXOC7, ENSG00000282836, ENSG00000254352,
CUL2, RASSF2, RN7SL813P, DPM2, ENSG00000242136, ENSG00000251661, ENSG00000281808, ENSG00000255403, LOC100128993, MYO18B, ENSG00000256263, AC106798.1, PBXIP1, AL691403.2, GH1, LOC646804, MYOM1, CCT6A, MN1, SAMTOR, AL021707.3, ENSG00000260057, ENSG00000234426, MIR548AR, SPACA4,
DNAJC25-GNG10, KRT6B, YIPF5, ENSG00000280387, EIF5, GLIPR1L1, ENSG00000253216, ENSG00000264644, LOC105370993, ARHGEF10L, RP9P, MTCO1P23, MIR4739, LOC101928008, LINC01744, AC034238.3, AC022509.4, ENSG00000279544, AC093484.2, SETD2, EPHA5-AS1, LINC02411, BCORL1, ENSG00000270607, MAP2K6,
ATF7, NHERF1, DAXX, SCHLAP1, ENSG00000264431, OR1R1, ENSG00000242097, ENSG00000230617, PICSAR, ENSG00000254105, SH3D19, ENSG00000235746, ENSG00000245385, ENSG00000226472, RNU6-189P, ENSG00000270343, DENND4B, ENSG00000235159, HAS3, ENSG00000258665, RNA5SP307, MYH7B, ENSG00000259531, RNU6-719P, OR7E136P,
AL136987.1, AC105275.1, IGKV2-4, RNA5SP446, AC005482.1, TP53INP1, SNHG31, CDC27, APOLD1, UBTD1, ENSG00000279497, P2RX2, CYP1D1P, SNHG18, AL162311.3, GOLM2, ENSG00000248755, BCLAF1, Z96074.1, RPL13AP21, RPS12P31, MIR770, FAM50B, LOC100996696, MTCH1,
LHFPL3, FXYD2, AC010132.1, IQGAP3, LOC100419851, AC092139.1, AC016257.1, ENSG00000239445, PIGQ, ENSG00000258990, LINC02809, MIR378H, NT5C1B, AL049775.3, VENTX, ZC3H12C, HCFC1, VPS51P1, RNU1-30P, ENSG00000249776, TIMM22, MMP24, CASP5, ENSG00000244657, CALCRL,
TULP1, TMEM266-AS1, ENTPD1-AS1, KRTAP19-2, MIR4278, BRCA1, BBS12, ZBED5, ENSG00000230992, ENSG00000234043, NIPAL1, PTPN6, RPL23AP33, FAM199X, MROCKI, SERPINB2, NMNAT2, GTF3C3, LRRC27, CFAP53, LINC00391, LINC02764, ENSG00000253111, AC104653.2, ANAPC1,
RN7SKP80, LOC102723896, DNAJB4, MSS51, THSD1, MIR554, UBE2U, TP53AIP1, HMGN1P17, FCAR, GALNT6, NQO2, COX17, UBXN8, AC087500.2, MED17, IP6K1, TRAPPC14, ENSG00000283151, BRD4, ENSG00000251526, CCDC85A, MIR155HG, TMEM8B, NHLRC2,
MRPS10, PMF1, AC006064.1, NOC2L, ENSG00000214807, OR7E109P, MCF2L2, ENSG00000255885, ENSG00000229892, F11R, ALOX5AP, BMP5, MIR548V, MKI67, ENSG00000199831, ENSG00000232142, WDR6, CCDC88B, ARHGEF18, FNDC1, RNU1-44P, HTR2B, LOC124900347, ENSG00000281042, ACTG1P19,
ENSG00000226030, MT-TP, TMTC1, AC009120.5, UBE2D3P3, VHL, AMPD2, AL136172.1, AL592430.1, ENSG00000283376, PLA2G5, OR10J4, TBC1D22B, RNU1-8P, CNMD, PLAAT4, MPHOSPH10, AGPAT4, ENSG00000205682, ENSG00000273106, WNT5A-AS1, AC244517.9, ENSG00000255518, G6PC1, MFAP4,
DRC9, LSM14B, ENSG00000259788, AC025810.1, TRPC2, ENSG00000275015, RPL37AP2, PHACTR1, AL365184.1, INTS5, ENSG00000238178, ENSG00000250231, MIR6810, PLET1, ENSG00000227271, ENSG00000242737, CLCN6, ENSG00000280312, RHBDD1, MEGF6, ENSG00000240959, RNU7-115P, WASL, RNU6-37P, C11orf71,
ENSG00000227590, RPL21P84, CAPNS2, IRF8, AUP1, BICD1, RNU7-159P, IFITM5, SNORD114-29, TRBV12-3, ATP13A3, RN7SL736P, H2BC14, ARHGEF33, IGSF9, FOXJ2, GRIN2C, ENSG00000233200, ENSG00000219532, HDAC10, ENSG00000281635, LBP, HOMER1, SYCE1L, XPO7,
LINC00365, ENSG00000237298, ENSG00000224054, ZPLD2P, NAMPTP2, EEF1AKMT3, GMPR2, RN7SL346P, CFAP100-DT, STEAP1, FRG1HP, MIR5683, EIPR1, AC111149.2, LOC101929536, ENSG00000278009, NUCB1, STX18P1, ENSG00000228040, PNPLA2, ENSG00000232265, LOC645266, AC104463.1, CSDC2, PBRM1,
CSTP2, KIAA1586, ANO8, MAP7D3, DMAP1, TOR1A, RPL17P6, AC007333.1, INAFM2, FHIP1A, AC025174.1, SDHC, PDE3B, ACVR2B-AS1, MIR7155, NISCH, DCP1A, ENSG00000251348, LOC100130357, TSC22D2, SPATA31B1P, AC005162.2, FNBP1, TMEM156, GPRC5C,
FITM2, AL162391.1, SMG6, CD226, AC063923.2, BDKRB1, C1orf122, RABGAP1L-AS1, ENSG00000224486, LIN54, SEMA3D, SNORD13P3, ENSG00000267082, THEM4, AMHR2, AC005180.1, ENSG00000270209, FLJ40194, ENSG00000227946, LINC02862, ENSG00000259700, COQ7, ENSG00000267986, ENSG00000251356, ENSG00000237901,
TRBV4-2, MIR200C, ZNF251, CTSD, CDH7, RNF135, ZNF623, LOC124900193, UTP23, AC004080.1, SURF4, MTPAP, LOC105370764, KCNH8, SNAI3, AC012339.1, ENSG00000263482, ENSG00000250576, PRPF31, ENSG00000249333, RNU6-151P, HSPBP1, AL352955.1, ENSG00000231801, KCNE2,
MIR6894, ENSG00000228624, ENSG00000225938, AC026719.1, GHRH, FOXN4, ENSG00000172912, ALKBH6, ZNF559-ZNF177, SOCS5P3, NDUFA7, AC012555.2, CPB2, ACSL6-AS1, SRPX, ZNF483, GOT1-DT, AL732292.2, P4HA2, SLC6A1-AS1, RNU6-1327P, RSAD2, SLC20A1, GPR137B, RNU6-466P,
PMCH, AC135782.3, ASMER1, ENSG00000223635, ENSG00000163156, MIR6835, RNU6-479P, DYM, RNU7-125P, FGD1, VEGFA, RN7SL215P, SUMF2, PCDHB2, RBM27, MIR552, AC084116.2, PLA2G1B, LTO1, LINC01569, AC112220.2, ENSG00000255835, LINC02609, LINC02181, CATSPER2P1,
ENSG00000224367, DLL3, PXMP4, RN7SL239P, AL162400.2, ASB11, BCDIN3D, GPR89P, ENSG00000224632, AGPAT4-IT1, USP31, SMYD1, TMEM177, MIR544A, PSMA3, TATDN2, AL137796.1, AC026495.1, SNORA63, ENSG00000229237, SHC4, CCT6P3, ENSG00000225448, ENSG00000230955, FGF12,
AP3D1, AC008635.1, MTIF2, PRDM10-DT, B3GALNT2, LOC100289518, ENSG00000222343, VPS13B, ZMYM4-AS1, RNU6-1034P, NCMAP, SRSF5, NUP93-DT, ENSG00000248652, AC107993.1, CPNE6, CYB5R4, AL136361.1, RN7SL809P, RNU6-1212P, ENSG00000257643, RNU6-678P, MRPS17, MNMIP1, PTGES,
AP005202.2, ENSG00000237753, AL359502.1, RN7SL392P, ENSG00000279015, ENSG00000224490, AC004869.2, CHD2, LINC00158, MMP14, ENSG00000234819, AL049796.1, GOLM1, AP001476.3, OCRL, ADAMTSL2, DNAAF11P1, RAD54B, SFTA3, RFWD3, MAGEF1, AL133372.2, ARHGAP27P1-BPTFP1-KPNA2P3, PTPN14, ENSG00000259863,
ITFG2-AS1, GJA8, ENSG00000283590, SYNCRIPP1, TP73, LOC107985792, ENSG00000255958, TRBV6-1, XAGE3, OR7A5, LERFS, AC027307.1, LASP1, SLC25A10, ENSG00000270804, IGHV3-23, AC104151.1, ARHGEF10, KLHL8, RNU6-1283P, AL121672.3, MTCO3P35, STAU2-AS1, TKFC, FAM178B,
AC105345.1, LINC01098, AC064807.2, RPS2, AC005486.1, CHRNB4, ENSG00000244300, AC007663.3, ENSG00000255136, AC051619.8, AC005786.2, SMIM19, CKM, MIR6804, LOC105375750, ENSG00000278072, MIR152, IFNB1, ENSG00000272916, ENSG00000214067, AP005131.1, ENSG00000226886, ENSG00000255519, TMEM184C, H2AC9P,
HLA-DPA1, ABCD1P2, OR5P1P, CAP2, SYT9, HDAC5, ENSG00000237875, ZNF33A, TBX5-AS1, AC079915.1, AL450469.1, LRRC53, NME7, CYP2C58P, RNU6-545P, ENSG00000236514, TMED10, USF2, PGM5, NPM1P39, AL772155.1, ENSG00000226445, PPP1CB, AF235103.1, TLN1,
ENSG00000278237, ENSG00000277269, RARS2, ENSG00000279925, AL136985.2, FOXA2, AC009961.1, ATOSA, PPP1R12A-AS1, APOBEC3G, ENSG00000255966, SNX22, AC007223.1, HCG9, ENSG00000240774, UGT3A2, KRT8P9, TRIM46, TBC1D10A, ZNF283, ENSG00000244571, LHFPL2, ENSG00000224829, AC024267.3, ENSG00000262001,
LOC158434, ZNF2, SOCS6, ENSG00000254547, EFNA5, AC003986.2, RARRES1, TENM4-AS1, POM121L3P, ENSG00000225760, ZMYM1, FOXE1, RAB6C, IL12RB1, LOC101928266, ATAD5, GGTLC1, ENSG00000251670, ENSG00000226808, RIPPLY1, FOCAD-AS1, GDI2, ENSG00000213959, RIMKLA, ENSG00000227790,
AC009126.1, RN7SL375P, AL591848.3, LINC01775, ASCL1, CYSTM1, TCHH, PFN1, ENSG00000268140, IFI27L1, ENSG00000238048, SYDE2, SNORD114-21, TMEM270, ENSG00000279326, RPL23AP55, CREB5, ENSG00000263729, HORMAD2, RPH3A, RNU6-490P, LINC01873, GABRP, ENSG00000250299, IPPK,
RB1-DT, TRAV4, ENSG00000224097, AL121885.3, AL162412.1, MROH8, NAXE, ENSG00000249956, SLC75A1, ENSG00000249786, ENSG00000252824, AL604028.1, ENSG00000217527, CFB, PLEKHG4, LOC100420746, PGLYRP4, ENSG00000270673, MT1HL1, UBE2L6, OR2AD1P, ENSG00000278986, ENSG00000235816, LOC105375614, YWHAZ,
ENSG00000249157, ENSG00000271119, ENSG00000241146, LOC100420114, ENSG00000243766, RASL10B, AC008063.2, AP003692.1, AC010997.2, RNA5SP319, RNA5SP116, ADGRE2, OTULINL, SLC2A8, TRMT6, XRCC1, CCDC13-AS1, RCE1, ZNF85, TRA2B, LINC03100, AC024028.1, MACF1, ENSG00000256262, ENSG00000249819,
MPP7, TRPM4, E2F7, TDRD6, MCAM, AC008115.1, LGMN, ENSG00000213483, RNU6-1, FBXL19-AS1, DUSP4, MEAK7, CCM2, TMEM35B, SCARB1, ROCK1P1, RBM11P1, ENSG00000232963, ENSG00000237352, ENSG00000279288, ANXA9, GTF3A, MPRIP, CDH18, RPS4XP10,
C18orf32, ENSG00000237705, CENPP, TCIRG1, ZNF441, AL356756.1, GPR161, THAP11, LINC01550, LOC100506911, LDHC, ENSG00000236021, ENSG00000270136, RNU6-1317P, ENSG00000215094, GK5, AC025947.1, RNU6-875P, ENSG00000279171, ACOT2, LNCTAM34A, RNU6-395P, ZNF746, CDH24, FLG2,
AP000777.1, ENSG00000225028, LINC02741, LOC124900246, ENSG00000229046, ERGIC1, AC114501.3, ENSG00000236355, PRDX1, JADE1, AC004528.2, ENSG00000249790, DRG1P2, ENSG00000253567, KCNQ5, UXT, AL583859.1, IER5L, ENSG00000227195, ENSG00000275054, RNU7-136P, CABP7, NIBAN1, RNU6-658P, AC005323.2,
RNA5SP18, AC011498.6, PLIN3, TRAJ35, NKD2, RIOK3, LOC124905012, PGAP6, LOC105375115, MIR3681HG, RNU6-873P, IDO2, RPSAP49, PKD1L1-AS1, ENSG00000230400, OASL2P, AC082651.4, ENSG00000229226, MTMR4, ENSG00000215478, SMIM12, AC107214.2, ENSG00000230192, RNU6-208P, AC074135.1,
LOC124900322, KLK1, RHOQ, ASB10, NPM3, RBM22, RPS27P27, UCHL5, MTHFD2L, ENSG00000233509, MAP3K4-AS1, VWA5A, ENSG00000216721, EHHADH-AS1, AKIP1, RAB13, HOXB1, PSMD12P1, ENSG00000254373, RNA5SP174, MEF2C-AS1, ENSG00000253639, MRGPRE, GJC3, AC093702.1,
AL023806.1, AC131254.2, TTLL11-IT1, MCM7, USP25, CEP72, AAMP, DNAH10, BET1L, ENSG00000253582, RPL9P3, APEX1, LOC124900208, ENSG00000264772, ADGRV1, TRIM7, CTNNBIP1-AS1, MS4A15, LYNX1, AC007780.1, MLX, DSE, RN7SL76P, ST8SIA4, AKIRIN2,
COA7, ILF2P1, ENSG00000283202, ENSG00000271115, ENSG00000235997, ENSG00000273137, ENSG00000229520, MIR4470, MIR193A, MOGAT1, ENSG00000250349, DNAAF4, LOC729732, METRN, ENSG00000226789, ENSG00000236333, RPP21, ZNF222, ENSG00000213117, COTL1, ENSG00000266905, AC008753.2, SLC24A3, AC106820.3, ENSG00000259308,
ABCC6, MTFR2, ZIM2, SRSF11, UBE3C, ENSG00000260092, C3orf22, GYG2P1, VHRT, ENSG00000271113, LOC100419932, TOPBP1, UQCRC2, SAT1, OGFOD3, AC018442.2, TBX1, ENSG00000279198, RGS19, UBA5, NRXN1-DT, EVX1, TRAJ43, SAMD9, RNY4P18,
LYST-AS1, ENSG00000244346, ENSG00000282852, ENSG00000265168, CSDE1, ERI2, HNRNPUL2-BSCL2, SERPINE2, ENSG00000265798, TFDP1, XPO5, SNAPC5, RIMOC1, TMEM51-AS2, ENSG00000255074, AC136777.1, PDZD2, TLCD2, NR2C2AP, AC004241.4, AC011472.3, AC100827.3, ENSG00000223825, LETM2, CNTNAP3B,
AC005921.2, DNM1P17, GPR173, VMA12, TCEANC2, ZNF444, RNU6-1297P, TSEN54, ENSG00000214322, CECR2, ENSG00000258917, TARBP2, AC005912.2, ZPR1, CCNT1, RN7SKP241, MIR5700, RUMY2, HECW1, KBTBD11-AS1, ENSG00000280344, HAT1, ANKRA2, HSCB, DNAJA1P4,
PTP4A1P3, ZNF586, SLC8A1, SNHG11, KIAA0753, DNHD1, VMAC, HRCT1, ATL3, TES, ZMYND10, MIR5587, ENSG00000234607, ADAM30, MIR4783, LOC285804, CMPK1, ENSG00000232354, NUFIP1, PCBD1, MIEF1, MRNIP-DT, ENSG00000249363, RN7SL688P, ENSG00000249887,
RPL34P21, CTXND2, TNFAIP1, ENSG00000236246, ENSG00000246334, LOC101928894, RPL19P13, STOX2, OXNAD1, AL157786.1, RNA5SP21, ENSG00000225728, ENSG00000277795, LINC00583, ENSG00000228611, LOC100420298, SCML4, ENSG00000259019, AC024941.1, FASLG, ENSG00000241859, ENSG00000237978, AP000879.2, C1DP5, ZEB1,
DDX51, MIR648, PURG, LOC128071543, AR, ENSG00000258569, AC011825.2, OR7E128P, DCK, SLC66A2, LIPC, ZBTB8B, RNU7-4P, AL138995.1, AC011450.1, AC022960.1, CAPN9, SPMIP8, RNU5B-4P, RNU6-437P, GJB4, AP003900.1, AC087501.2, AL049777.1, ENSG00000269721,
ZNF668, NR4A1AS, MACIR, HOXA5, SLC35E2B, ATN1, LOC101929657, ZNF543, GAA, FLJ20712, RAD9B, CAPN14, AGBL4, RNA5SP392, RNA5SP318, KLF2, TLK2P1, LOC124903629, ENSG00000223965, KBTBD11-OT1, ENSG00000182965, UPF3B, RFPL3S, TMEM214, ENSG00000257408,
EIF4E1B, CFL1, HSD11B1L, LOC105371956, DNAAF8, MED15P9, STX18-AS1, RPL7AP62, AL035420.3, ENSG00000227585, NRG1, RNU6-304P, AC008601.1, UGT2B15, TP53I13, ENSG00000279227, ENSG00000234193, ENSG00000258813, NF1P5, LDLRAD1, ENSG00000258048, RGS21, PTCSC3, ENSG00000254333, CNBD1,
DERL3, LINC02093, ENSG00000281825, NPTX2, FNIP2, MYL3, FGD4, ARHGAP45, LINC00276, ENSG00000225711, TSPYL4, RPL17P22, ENSG00000279369, MDFIC, DPP8, TPRA1, ENSG00000266673, GRM5, RN7SKP104, RPL7AP44, ENSG00000213786, TMCO6, MCPH1-DT, ENSG00000251374, AC008737.3,
ENSG00000258930, FCF1P4, ENSG00000201931, MRPS6, AC136475.5, AC024614.4, GCSIR, KCTD21, AL928654.2, EPHA2, LRRC78P, RNU6-433P, LZTS2, FAT4, ENSG00000247903, PRDM9, TMPRSS11A, AC008574.1, AC092687.1, RASAL2-AS1, ENSG00000261067, RPL7P49, MTND2P23, TBL1X, ZC3H12D,
KLRC1, RUNX1T1, RNU7-25P, ENSG00000238164, GALNT15, ENSG00000244144, RB1CC1, ENSG00000229388, LY86-AS1, CLEC2D, KRABD1, GSTA4, GRIK5, LINC01695, AC027237.4, RN7SL649P, AC011483.1, DHX38, ENSG00000233858, AC016751.2, ENSG00000270655, LINC02532, AC144836.1, MRGPRF-AS1, ZNF599,
CAPSL, AC008443.3, ENSG00000234398, RN7SL586P, SLC35D2, CAPNS1, ENSG00000281955, UNC45A, ENSG00000231392, RNU6-1111P, CYB5B, YIF1A, SMARCD1, ENSG00000279026, LINC01907, ENSG00000224301, THEM5, ENSG00000267346, AL109923.1, C9orf47, NICOL1, ENSG00000279926, ACVR2B, RNA5SP282, ENSG00000213078,
RPL13AP14, AL122023.1, HNRNPH3, LINC00216, ABHD5, R3HCC1L, RNA5SP368, RSPH1-DT, ENSG00000230101, TNS2, SLC15A1, TUBB8, NAPG, ENSG00000231099, ZNF304, LINC00898, ENSG00000258173, RPS21P1, RNU7-77P, FABP12, ANKMY2, AF064860.1, ENSG00000271100, AKR1C1, ENSG00000279879,
GNB1L, KRT18P57, LINC01376, AL499627.1, RNF114, SMARCAD1, ENSG00000271654, NDUFS4, ENSG00000233246, AGK, ENSG00000259317, ZNF367, TRAV16, GCFC2, DEGS2, UBA2, ENSG00000181355, IMP3P2, AC104071.1, NXPE2, CPVL, SLC7A1, METTL23, CWC25, ENSG00000233871,
PABIR1, ENSG00000229140, NT5C3A, ENSG00000251285, RASSF3, EXOC5P1, LTB4R, SF1, PCYT2, ENSG00000280335, AC092127.1, AC135050.3, ACOX1, ENSG00000213201, ENSG00000235957, LINC02641, TBPL1, ZNF776, GMPS, ZNF555, PMVK, CFL1P1, AC116096.1, ENSG00000237892, ENSG00000272269,
ARFGEF2, SNORD93, PCED1A, ZNF226, ERBIN, AC010132.4, SAP18P3, PCDHAC2, ENSG00000263311, ENSG00000225027, ENSG00000262099, KRT40, ENSG00000230682, HAGHL, ENSG00000249262, AL035696.1, ENSG00000279656, ENSG00000277878, ENSG00000216657, AL355472.2, BNIP3P47, ENSG00000223595, MIR28, TIMD4, LOC100421330,
RPL30P3, ENSG00000223734, ENSG00000258086, MTUS2, AC007906.1, DGKK, KCTD18, TENT5C, LINC01409, MIR627, HERC5, CELF5, HERC1, GLIS2-AS1, ENSG00000226810, PRKAR2A-AS1, RNU1-6P, AC026726.1, LCN8, AC092944.1, PDZRN3-AS1, RNU2-2, ENSG00000234568, LINC01194, ZNF559,
GIMAP5, MIR4699, ENSG00000230570, AC100791.2, AC005899.1, REEP3, LOC124901409, ENSG00000258128, RNU6-1208P, NXT2, MIR1288, LINC02160, CBX2, CIR1P1, RNA5SP246, MTMR3, RN7SL420P, ENSG00000196605, TMEM67, CD36, RNU6-697P, SLC28A1, AC013480.1, RNU6-885P, KRCC1,
AC136475.8, SETDB1, ENSG00000225078, AL807752.3, TMEM250, ZNF613, ENSG00000223473, RPL27AP6, ENSG00000250644, PET100, AC011461.1, AC091045.1, ENSG00000260932, ENSG00000267395, RNU6-78P, PID1, RAMAC, RPL31P33, CYP17A1-AS1, RN7SL560P, KRTAP4-11, RELL1, RNU6-663P, NDST4, AC024575.1,
CAP1P2, RN7SL163P, ENSG00000267624, LOC105370061, ENSG00000274051, ENSG00000241532, SMAD5-AS1, CPEB3, RN7SKP11, GDF6, LRAT, RNU6-120P, ENSG00000255522, PRR19, ENSG00000259099, TMOD3, GRAMD2A, PPIAP36, SGMS1, RNU7-70P, GBP1, ENSG00000229401, ENSG00000221571, ABHD14A-ACY1, DYDC1,
GLYR1, RN7SKP8, FER1L6-AS1, PCDHB6, AP001442.1, AC024132.1, KCNAB2, AL354984.1, AC023908.1, ENSG00000218732, AC009139.2, ENSG00000224732, RPL23AP51, AC019211.1, TMEM51-AS1, AL596087.3, TIAF1, SLC39A10, LOC107985380, CRB3, STX18-IT1, ENSG00000272139, RPS8P6, ENSG00000280401, EMC8,
ENSG00000271064, RN7SKP154, SLC39A3, RSPO1, ENSG00000215146, ENSG00000232437, ZNF692, AC089984.1, GJB7, PCSK7, LOC105379340, ENSG00000254388, ZCCHC14, AC012055.1, AC078880.2, TSSK6, ENSG00000264289, NAGS, ENSG00000273007, TSEN15, ENSG00000256982, COL25A1-DT, HBA1, FAUP4, MYD88,
ANKEF1, ENSG00000224157, SLC36A4, MIR613, PEX14, DEF8, FAM187A, ENSG00000257355, NSUN5, ENSG00000269968, RC3H2, GNL3L, CALD1, ENSG00000214439, CTTNBP2NL, ENSG00000227513, RTL8C, GRIA3, AC004160.2, FBXL13, RNA5SP157, MIR4276, ENSG00000237990, RPL7P4, C22orf23,
RPEL1, ENSG00000229593, AC007403.1, ZNF253, AC025183.3, TMEM225B, MIR10B, PARP3, COL17A1, GPATCH1, BTG3P1, PAX1, AC137894.1, RASSF4, LOC124900492, WBP1LP5, OLFML3, ENSG00000224471, COSMOC, SV2C, AL390860.1, ENSG00000259434, AC011498.2, ENSG00000279908, ENSG00000282897,
HSPA2, LINC02112, ABL2, RPS15AP27, LINC02454, ENSG00000273270, TK1, OSBPL10-AS1, ENSG00000239985, PEAK3, FSTL3, TACO1, RNU6-467P, CKS1B, COL4A4, AL161793.1, TMCC1, HADHA, GSX1, LINC02540, AL355526.1, SCGN, LONRF1, USP5, LOC107987014,
SNORA27, AL356481.3, GRB10, RNU7-127P, ENSG00000234534, TWF1, SNORD104, PML, IDH2, ETNK1, LINC01922, CPEB1-AS1, BEND3, SNCA-AS1, TMEM269, ENSG00000105694, LINC02747, ADH5, ENSG00000232229, PELI2, ENSG00000218682, NR4A1, ENSG00000227508, EMC9, PIN1-DT,
CLSTN2, BLOC1S3, ENSG00000269037, GRID1, NOP9, SMLR1, LOC124900268, ENSG00000279983, HMGN5, IRF6, ENSG00000235609, CDK11B, MIR6821, LDLRAD3, RPS15AP20, AC127496.6, ENSG00000257966, CDC20, FKBP8, ENSG00000280281, CD28, ENSG00000230425, LIPH, RNF44, ACTR6,
RPL23P11, GTF2F1, SOD1P1, ZNF480, ENSG00000235045, PCNP, LINC02212, ENSG00000274468, PCDHB14, ENSG00000227203, RPL12P8, CTBP1-AS, CD8B, TNFSF9, OXT, AC012370.1, TRAP1, LYPD6, CDH4, TMC4, PRPF4, LIM2, AL645941.3, RNA5SP241, C6orf15,
RNF217, LINC00504, DSCAML1, KRT18P36, AC116348.3, ENSG00000212789, HSDL1, NHS, LINC00566, ENSG00000189348, FGD5, CRB1, ELF3, HIGD1A, RAB11FIP5, AC093520.1, NXPE3, DBIL5P2, ENSG00000251999, ZNF791, JCAD, RNU4-2, RNA5SP20, UBE3A, HYAL3,
RN7SL254P, MTCO2P4, ENSG00000254973, ENSG00000239227, JRK, ZFP28-DT, LINC02323, ENSG00000258611, LOC403312, ENSG00000279172, RNU6-1108P, IFNA17, MRPL53P1, ENSG00000236380, IL6-AS1, ENSG00000221857, AC000035.1, AC006994.2, HERC4, ENSG00000243368, AL022315.1, AC012442.2, ANKRD11, KCNN1, RPS20,
KLHL6-AS1, ENSG00000270494, AL136295.7, HOXB-AS3, ZNF611, LINC01696, MST1R, LOC101060000, RNU6-317P, SLAIN1, TMED5, GIGYF2, RN7SL62P, LRRC9, KYAT3, RNVU1-23, PGRMC2, SNORD116-8, ZSCAN9, ENSG00000270764, MRO, KRT223P, ZNF8-DT, RNA5SP206, AC012368.2,
PGBD5, EMSY-DT, ENSG00000279005, SUGT1P4-STRA6LP-CCDC180, HLA-L, AC007383.3, B3GAT2, MIR99AHG, LOC124900343, IDO1, KCNB2, SLC9A1, LOC105369995, ID3, ENSG00000249686, S1PR3, SCML2, RPL22P16, STUM, SCAMP3, ENSG00000253771, ENSG00000254929, PLOD1, CD81, TEX46,
ENSG00000218283, MIR4301, BROX, AL354754.1, RNA5SP535, TIAM1-AS1, CLEC12A-AS1, TMED4, LOC100506405, THAP6, ENSG00000272145, KPNA7, PDZRN3, SLC47A2, ANO7, GIMAP2, TCAM1P, ENSG00000234567, MIR300, MIR4515, MRLN, CHGA, MIR548A2, KLHL26, ZNF517,
ZNF624, RPS15AP21, PCDHB8, ZNF322, STK35, SUOX, ENSG00000279557, AL359918.2, AL139412.1, LOC124904974, RNU7-140P, ZBTB20-AS4, ENSG00000230958, BMS1P4-AGAP5, LUC7L2, ACTR5, ERCC3, AC109349.1, ENSG00000272657, ENSG00000244676, AL355482.1, ENSG00000234629, ENSG00000280675, SOX14, RGPD4-DT,
SMAD3-AS1, FRY, ZNF252P-AS1, MIR5088, NME1, DEFA9P, ENSG00000270236, RRAGC-DT, C1orf216, AC004461.2, GCNT4, GOLGA3, HNRNPA1P45, ENSG00000254732, AL513218.1, MEFV, RN7SL200P, OCEL1, ENSG00000250654, ENSG00000268173, AC012511.1, ENSG00000230337, DCAF17, PKIA, KLHL12,
RNA5-8SP5, MAHAC, AC104823.1, SLC17A2, RN7SL153P, AC017116.1, LOC101929106, ING2-DT, SCN2B, ENSG00000217786, PRKCB, TSPAN6, ENSG00000249240, RASSF1-AS1, MIR4479, G6PC3, ENSG00000259558, RNU1-38P, RCBTB1, ENSG00000231712, ENSG00000233349, ASB15-AS1, CDH23-AS1, EPAS1, INKA2,
AL161785.2, TMX3, AC008897.2, VPS51P5, AL034548.1, U2AF1L4, MIR4638, SFTPA1, PHOSPHO2, GLRX5, SNORD12B, NF1, LOC124902826, LINC00540, ZFP62, LINC00242, ATP5MC2, ELMO2, CD44, AC003659.1, SLC2A2, LINC02762, ENSG00000256448, MIR5692C1, ENSG00000252192,
ARHGAP29-AS1, CADM2, NEIL3, AC104664.1, ENSG00000224207, AC112721.1, AC008250.2, ENSG00000248113, LINC01231, ENSG00000227008, KLHL34, EIF2B2, AC104002.3, AC018410.2, MTBP, MIR8089, ENSG00000273129, PIK3CD, ARID1B, ENSG00000279390, RBM11, RLIM, ENSG00000270858, HERPUD1, RPL32,
ENSG00000283381, RPL6, AP003486.1, SMC4, RN7SL508P, CTBS, INSR, CDC20-DT, CSPG4BP, EZH1, FANCD2, ABCB7, OR6D1P, LINC01103, HLA-DRA, SYCE3, RPS6KA1, ENSG00000261242, ENSG00000251440, LACTB2-AS1, AC010735.1, LOC124900434, MTCYBP27, USP43, ZZEF1,
RNA5SP229, LEUTX, MORF4L1P4, ENSG00000234709, AC015522.1, FLRT1, ENSG00000275157, RPL10P15, AL132855.1, MYBPC1, CEP76, NAV2-AS3, GSTM4, SLC1A4, ZWILCH, AC020656.2, ENSG00000255141, ENSG00000174028, SLC6A11, TRIM40, ENSG00000258427, RNU6-456P, AC116914.1, AC008852.1, MZB1,
RNU6-834P, RALGAPA1, PARP9, IGHV6-1, INSRR, PCLAF, MAP1LC3B2, ENSG00000267480, ENSG00000242209, GTF2E2, LOC100288416, ENSG00000213443, ENSG00000279806, ENSG00000250140, PNP, ASB8, SP3, PCGF6, RPL11, snoZ196, TMEM268, ADORA2A-AS1, ZNF790, CSRP1, TNFRSF25,
ENSG00000255193, OR2H1, SPOCD1, ENSG00000232875, SLC52A3, NPAS1, TRAJ49, SRA1, RNU6-171P, AGFG2, RTP1, ENSG00000251463, AC018552.3, ILDR1, RN7SL459P, ENSG00000228015, INTS7, TKT, RN7SL275P, NOS2P1, ENSG00000269460, SPOCK2, SPTLC3, IFIT5, GLMP,
AC018557.2, ENSG00000283695, KHDC1, KCNAB1-AS2, ENSG00000226330, BIRC6-AS2, WSCD1, PDE4A, RAB1B, TOMM40, PRPF18, ENSG00000253480, LOC100129456, RAB40B, ENSG00000273512, AC005753.1, RSRC2, LOC100420403, RRN3P1, KLF2P2, TRIP10, ENSG00000180221, ENSG00000280105, TRBV12-5, YTHDF2,
NUP50-DT, NPL, ENSG00000279065, CREG2, FKTN, LINC02247, SBDSP1, STK4, RP9, CCT7P2, PCDHGA5, NARS2, TMEM154, KCTD1, PADI1, COASY, NTM-AS3, ENSG00000279698, ENSG00000214041, SH2D2A, AL449266.1, LRRC24, PLPPR3, RNU7-38P, ENSG00000270989,
LINC01933, AL136131.3, MIR1270, U3, USB1, AC092567.1, MISP3, NMNAT3, SERP1, NPHP1, HBP1, ENSG00000244604, EPN2, PIK3C2A, ADPRHL1, RN7SL435P, ACKR4, ENSG00000259020, EVA1A, ABHD6, ZNF529-AS1, RADX, AL365436.2, PABPC1L, RNU6-1227P,
MTRR, AC134682.1, ENSG00000250835, ENSG00000251483, ENSG00000223509, FNBP1L, COL15A1, AC025162.2, ENSG00000270354, RPL23AP57, P3H4, LINC01979, ENSG00000279162, RNU6-541P, ENSG00000237672, ENSG00000213450, ENSG00000258655, IPO9, AL590235.1, ENSG00000274269, PGF, RPS2P48, LOC124907913, ENSG00000233713, RNU6-1262P,
ARHGEF2-AS2, ENSG00000277966, C10orf67, CLSTN3, KLK6, NPM2, DNAJC3-DT, ICE2P2, AC068014.1, NUCB1-AS1, SHISAL1, FN3K, AC107072.1, TFB2M, RANP9, ENSG00000261461, SMPD4, TMEM132C, AL157834.1, OR7E159P, LOC646665, RNU6-453P, TNFRSF19, AXDND1, ENSG00000267129,
ENSG00000213310, CLCC1, SWSAP1, CNTNAP5-DT, AC024909.1, ENSG00000232114, ATF3, SEMA3A, CAMK2G, DAD1, TMEM69, LEFTY1, ENSG00000224134, C5orf52, ENSG00000278083, CBR3-AS1, AC079414.3, ODF4, CEBPZOS, MCM4, AC027031.2, MIR548S, ENSG00000213701, MIR5687, STIP1,
HNRNPLP1, LINC00466, AC087481.3, AC018766.1, PRSS41, SOCS3, RPL29, TVP23CP1, ENSG00000223984, ISG20, P2RX6, ENSG00000240761, SLIT2-IT1, ZNF875, MT-CYB, NIPBL, CHL1, RNU6-800P, CCDC172, ENSG00000273732, RNU7-124P, WDR70, AL109933.1, INTS6-AS1, AC117383.1,
RAB24, NT5C, GLRX, YPEL3, AL354836.1, AC138360.1, FMNL2, AMN1-AS1, ANXA4, RPL21P16, MIR511, FMO6P, PDE4D, AC091062.1, ENSG00000231310, AC104389.5, CAMK1G, MEDAG, RNU4-90P, PARM1-AS1, HAUS4, ENSG00000271853, GMCL1, CNIH3-AS2, AC020656.1
